Interleukin-20 (IL20)
Therapeutic Target Database, clinical trial target

Gene: IL20
Synonyms: ZCYTO10; UNQ852/PRO1801; IL-20; Four alpha helix cytokine ZCYTO10; Cytokine Zcyto10
Class: Cytokine: interleukin
Function: Angiogenic and proliferative activities are antagonized by IL10. May act through STAT3. Proinflammatory and angiogenic cytokine that may be involved in epidermal function and psoriasis.

Drugs by highest clinical status
Phase 2: NN-8226
